# A4-FUK

Organism: Homo sapiens
Source: Harmonizome dataset COSMIC Cell Line Gene Mutation Profiles
Set type: cell line
Association: gene-cell line associations by mutation of gene in cell line
Measurement: gene mutation by data aggregation

Genes (547):
ABCB1, ABCC9, ABCG8, ACAD10, ACADM, ACTBL2, ACTN2, ACY1, ADAM12, ADAM15, ADAM2, ADAM21, ADAMTS1, ADCY4, ADGB, ADGRG4, ADGRL3, AHSG, AKR1B15, ALDH5A1, ALDH6A1, ALS2, AMH, AMMECR1L, ANK2,
ANKMY1, ANKRD27, AOAH, AOC2, AP1AR, AP3B2, APCDD1, AQR, ARHGDIB, ARNT, ARPP21, ARSL, ATP13A1, ATP2B4, ATXN3, AUTS2, BAZ1B, BAZ2A, BBS12, BCLAF1, BCO2, BCOR, BHMT2, BLTP1, BORCS5,
CA2, CABS1, CACHD1, CACNA1B, CACNA1D, CACNA1H, CACNG1, CALHM3, CANX, CAPN1, CAPN10, CASP10, CASP6, CASP8AP2, CCDC102B, CCDC106, CCDC157, CCDC66, CCNG2, CCT8L2, CCZ1, CD36, CD99L2, CDC42BPG, CDH19,
CELSR2, CEP192, CEP295, CEP55, CES4A, CFAP44, CFAP65, CFH, CFHR1, CFTR, CGN, CGREF1, CHD5, CHIT1, CHRDL1, CHRNE, CHST4, CHURC1, CIDEA, CIMIP2A, CIP2A, CLDN22, CMTM3, CNTN4, CNTN6,
COG5, COL1A1, COL27A1, COL6A1, COL6A6, COL7A1, COMMD4, CPAP, CPN1, CPSF1, CPSF2, CROCC, CRYBA2, CRYZL1, CSF3R, CSNK2A1, CSTF1, CTBP2, CWC27, CXCR4, CYP21A2, CYP2S1, DAO, DCAF11, DCST2,
DCUN1D2, DDAH2, DDRGK1, DDX12P, DEDD, DENND1A, DENND5B, DGKE, DHRS12, DIAPH1, DLGAP2, DLX6, DMD, DNAAF1, DNAH2, DNAH6, DNAJA3, DOCK10, DPH7, DPP3, DPPA2, DRC10, DSCAM, DST, DTHD1,
DYNC2LI1, DYNLT2, EBF4, ECD, EIF4B, EML2, ENTPD5, EP300, EPC2, EPHA7, EPHB1, EPX, ERC1, ERV3-1, ESCO1, ESCO2, FAM9B, FAT4, FBN2, FCER2, FGD5, FHDC1, FITM1, FLG, FLG2,
FLT1, FOCAD, FOXO3, FYN, GAPVD1, GATA4, GBF1, GCN1, GJA5, GLB1L2, GNB4, GNPTAB, GNPTG, GON4L, GPHRB, GPR146, GPR156, GPR158, GPR25, GRAP2, GTF2H2C, GTPBP1, HCRTR2, HEPH, HEXD,
HGFAC, HHIP, HIVEP1, HK3, HLA-C, HLA-DMA, HLTF, HMCN1, HMGB1, HMGXB3, HNRNPA1P16, HNRNPM, HPS3, HPS4, HRNR, HS1BP3, HS3ST5, HSD11B2, HSPB2, HTR7, HVCN1, IGSF9B, IL16, IL19, IL1R2,
INHBB, INS-IGF2, INTU, IPO8, IRX6, ITGA7, JCHAIN, JPH2, JPH4, KCNJ15, KCNN2, KCTD10, KCTD19, KDM3A, KDM4C, KEL, KIAA0408, KIAA1549, KIRREL1, KL, KLHL1, KLHL20, KLHL6, KRT40, KRT5,
KRTAP10-8, LAG3, LAMA5, LAMB2, LCT, LDLR, LILRB3, LINGO2, LOXL4, LPIN1, LRBA, LRP1, LRRC37A, LRRC37A2, LRRC42, LRRC53, LRRIQ1, LRRTM2, LTN1, LYZL2, MALT1, MAP2, MAP3K11, MASP1, MCF2,
MCMDC2, MDGA1, MDN1, MEF2D, MEGF11, MEMO1, METAP1D, MIA2, MID1, MMP2, MORC3, MRPL46, MTM1, MTR, MUC12, MUC16, MUC17, MUC4, MUC5AC, MUC5B, MXRA5, MYBPC3, MYC, MYD88, MYH6,
MYO3A, MYOT, NAV3, NCAPH, NEMF, NF1, NFATC3, NFKBIZ, NIF3L1, NKAIN3, NLRP1, NLRP11, NMUR2, NPFFR2, NPM2, NPR1, NR1H2, NRAP, NRG3, NSF, NTRK2, NUDT9, NUP42, NUP62CL, NUP98,
NXPE3, OAS3, OMD, OR2AG1, OR52K1, OR5K1, OR5K3, OSBPL5, OTULINL, P4HA3, PAX2, PBRM1, PCDHB11, PCDHGA12, PCDHGA5, PCGF2, PCK2, PCLO, PCSK5, PDCD11, PDIA6, PDLIM4, PDZRN3, PFAS, PGBD3,
PIGW, PIK3C2A, PITPNM1, PKD1, PKN2, PKP4, PLCH1, PLEKHO1, PLIN3, PLOD1, POLR2A, POSTN, POTED, POTEH, PPP1R26, PRAMEF1, PRDM16, PRKCB, PRKCQ, PRPF40A, PRR14L, PRUNE2, PTGES3L, PTGR3, PTK6,
PTPRB, PTPRC, PTPRU, PYROXD2, QRICH2, RAB11FIP4, RAB22A, RAET1L, RAI1, RAX, RBKS, RBM12, RBM44, RBM46, RECQL4, REG1B, REST, RGS22, RGS3, RHBDF1, RIMS2, RPH3A, RPL10, RPL29P12, RSAD2,
RUNDC3B, SAP130, SARDH, SART1, SBF1, SCN9A, SDC3, SDK2, SEC16A, SERPINB8, SESN2, SETBP1, SF3A1, SFTA3, SIDT2, SLAIN1, SLC15A2, SLC1A1, SLC25A14, SLC25A48, SLC2A4, SLC2A8, SLC30A10, SLC31A1, SLC45A4,
SLC5A11, SLC5A9, SLC6A2, SLC7A3, SLFN5, SLITRK2, SMC1B, SMG6, SNAPC4, SNRNP35, SOWAHB, SPAG9, SPDYE1, SRGAP3, SRP54, SRPX, SSBP3, ST7, STAB2, STAG2, STAP2, STK11IP, SUN5, SYCP3, SYNE1,
SYNJ2, TAB1, TAF1B, TAF6L, TANC2, TAPBP, TAPT1, TAS2R14, TBC1D7, TBX5, TCEA2, TCHH, TEP1, TEX10, THBS4, THSD7B, TIMELESS, TIRAP, TJP3, TKT, TLR8, TMC2, TMEM132C, TMEM134, TMEM200A,
TMEM231, TMEM64, TMOD2, TMPO, TMPRSS15, TMTC1, TNFRSF9, TNK1, TNS2, TP53, TRIM7, TRIP10, TRPM7, TRPV5, TSG101, TSGA10, TSPOAP1, TSPYL1, TSPYL6, TTC6, UBE4B, UFSP1, UMODL1, UNC13B, UNC93B6,
USH2A, USP37, VILL, VPS13D, VPS26B, VPS50, VSTM2L, VWA5B1, VWCE, WDPCP, WDR36, WDR6, WRN, WWOX, XRCC5, YTHDF1, ZBTB8B, ZC3H12A, ZC3H3, ZCWPW1, ZFAND2A, ZFHX3, ZFPM2, ZFX, ZKSCAN2,
ZKSCAN5, ZMYM3, ZMYM6, ZNF10, ZNF19, ZNF224, ZNF420, ZNF439, ZNF611, ZNF630, ZNF644, ZNF652, ZNF66, ZNF665, ZNF678, ZNF697, ZNF700, ZNF839, ZNF85, ZNFX1, ZNRF2, ZSCAN5A
